Organism: Homo sapiens
Source: DISEASES (Jensen lab), knowledge channel; confidence from 1 to 5

Genes annotated directly (3):
- GCH1 (GTP cyclohydrolase 1): confidence 5, MedlinePlus
- SPR (sepiapterin reductase): confidence 5, MedlinePlus
- TH (tyrosine hydroxylase): confidence 5, MedlinePlus

Term: DOPA-responsive dystonia
A dystonia characterized by generalized dystonia, diurnal fluctuation of symptoms, and a dramatic therapeutic response to L-dopa that has material basis in heterozygous mutation in the GCH1 gene on chromosome 14q13.
Identifier: DOID:0090043
Synonyms: autosomal dominant Segawa syndrome; DOPA-responsive dystonia, autosomal dominant; DOPA-responsive dystonia with or without hyperphenylalaninemia; DRD; dystonia 5; dystonia 5, Dopa-responsive type
Parent terms: is a autosomal dominant disease; is a autosomal recessive disease; is a dystonia
